Compound: SELICICLIB
Species: Homo sapiens
Database: Probes & Drugs

Targets (53):
- ALK (ALK receptor tyrosine kinase): biochemical pActivity 5.64
- CACNA1B (calcium voltage-gated channel subunit alpha1 B): cellular pActivity 4.56
- CACNA1C (calcium voltage-gated channel subunit alpha1 C): cellular pActivity 4.63
- CCAR2 (cell cycle and apoptosis regulator 2): biochemical pActivity 5.49
- CCNA1 (cyclin A1): biochemical pActivity 6.16; cellular pActivity 6.3
- CCNA2 (cyclin A2): biochemical pActivity 6.16; cellular pActivity 6.3
- CCNB1 (cyclin B1): biochemical pActivity 5.65; cellular pActivity 5.34
- CCNB2 (cyclin B2): biochemical pActivity 6.27; cellular pActivity 6.19
- CCNB3 (cyclin B3): biochemical pActivity 6.27; cellular pActivity 6.19
- CCND1 (cyclin D1): biochemical pActivity 4.85; cellular pActivity 4.85
- CCNE1 (cyclin E1): biochemical pActivity 6.88; cellular pActivity 6.76
- CCNE2 (cyclin E2): biochemical pActivity 6.28
- CCNH (cyclin H): biochemical pActivity 5.66
- CCNK (cyclin K): cellular pActivity 6.15
- CCNT1 (cyclin T1): biochemical pActivity 6.02; cellular pActivity 6.43
- CDK1 (cyclin dependent kinase 1): inhibitor; biochemical pActivity 6.35; cellular pActivity 6.7
- CDK12 (cyclin dependent kinase 12): cellular pActivity 6.15
- CDK16 (cyclin dependent kinase 16): biochemical pActivity 6.0
- CDK2 (cyclin dependent kinase 2): inhibitor; biochemical pActivity 6.6; cellular pActivity 4.86; drug target
- CDK4 (cyclin dependent kinase 4): biochemical pActivity 4.39
- CDK5 (cyclin dependent kinase 5): biochemical pActivity 6.7; cellular pActivity 6.57
- CDK5R1 (cyclin dependent kinase 5 regulatory subunit 1): biochemical pActivity 6.7; cellular pActivity 6.57
- CDK6 (cyclin dependent kinase 6): biochemical pActivity 4.61
- CDK7 (cyclin dependent kinase 7): biochemical pActivity 5.66
- CDK9 (cyclin dependent kinase 9): biochemical pActivity 6.02; cellular pActivity 6.43
- CLK1 (CDC like kinase 1): biochemical pActivity 5.68
- CLK2 (CDC like kinase 2): biochemical pActivity 6.16
- CLK4 (CDC like kinase 4): biochemical pActivity 5.35
- CSNK1A1 (casein kinase 1 alpha 1): biochemical pActivity 4.86
- CSNK1D (casein kinase 1 delta): biochemical pActivity 6.58
- CSNK1E (casein kinase 1 epsilon): biochemical pActivity 6.5
- CSNK1G1 (casein kinase 1 gamma 1): biochemical pActivity 5.48
- CSNK1G2 (casein kinase 1 gamma 2): biochemical pActivity 5.85
- CSNK1G3 (casein kinase 1 gamma 3): biochemical pActivity 5.54
- DYRK1A (dual specificity tyrosine phosphorylation regulated kinase 1A): biochemical pActivity 5.51; cellular pActivity 5.51
- DYRK1B (dual specificity tyrosine phosphorylation regulated kinase 1B): biochemical pActivity 5.96
- DYRK2 (dual specificity tyrosine phosphorylation regulated kinase 2): biochemical pActivity 5.77
- ERCC2 (ERCC excision repair 2, TFIIH core complex helicase subunit): biochemical pActivity 4.92
- GMNN (geminin DNA replication inhibitor): biochemical pActivity 4.8
- GSK3-BETA: biochemical pActivity 4.22
- GSK3A (glycogen synthase kinase 3 alpha): biochemical pActivity 4.22
- GSK3B (glycogen synthase kinase 3 beta): biochemical pActivity 4.22
- LMNA (lamin A/C): biochemical pActivity 4.7
- MAPK1 (mitogen-activated protein kinase 1): biochemical pActivity 5.39
- MAPK3 (mitogen-activated protein kinase 3): biochemical pActivity 4.47
- MNAT1 (MNAT1 component of CDK activating kinase): biochemical pActivity 5.66
- PAK4 (p21 (RAC1) activated kinase 4): biochemical pActivity 5.3
- PMP22 (peripheral myelin protein 22): biochemical pActivity 4.42
- RPS6KA2 (ribosomal protein S6 kinase A2): biochemical pActivity 5.5
- SMN1 (survival of motor neuron 1, telomeric): biochemical pActivity 4.9
- SYN1 (synapsin I): biochemical pActivity 6.0
- THRB (thyroid hormone receptor beta): biochemical pActivity 4.3
- TTK (TTK protein kinase): biochemical pActivity 5.74
